microRNA set: GO0003824 catalytic activity
Species: Mus musculus
Database: miEAA, miRWalk GO mature

microRNAs (46):
mmu-let-7b-5p, mmu-miR-122-5p, mmu-miR-124-3p, mmu-miR-125b-5p, mmu-miR-136-5p, mmu-miR-140-5p, mmu-miR-144-3p, mmu-miR-148a-3p, mmu-miR-149-5p, mmu-miR-155-5p, mmu-miR-15a-5p, mmu-miR-17-5p, mmu-miR-181a-5p, mmu-miR-181b-5p, mmu-miR-190a-5p, mmu-miR-191-5p, mmu-miR-19b-3p, mmu-miR-205-5p, mmu-miR-206-3p, mmu-miR-219a-5p, mmu-miR-223-3p, mmu-miR-23b-3p, mmu-miR-24-3p, mmu-miR-26a-5p, mmu-miR-27a-3p,
mmu-miR-297a-5p, mmu-miR-301b-3p, mmu-miR-30b-5p, mmu-miR-30e-5p, mmu-miR-32-5p, mmu-miR-324-3p, mmu-miR-340-5p, mmu-miR-34b-5p, mmu-miR-362-5p, mmu-miR-378a-3p, mmu-miR-425-5p, mmu-miR-451a, mmu-miR-467b-5p, mmu-miR-501-3p, mmu-miR-541-5p, mmu-miR-574-5p, mmu-miR-706, mmu-miR-743a-3p, mmu-miR-758-3p, mmu-miR-7b-5p, mmu-miR-9-5p
